Organism: Homo sapiens
Source: singleCellBase
Tissue: Kidney

Markers, PMID 32946775 (2):
PHOX2B SYP

Markers, PMID 30093597 (1):
MET

Markers, PMID 33162821 (6):
KLK11, GSTA1, CYSLTR2, PAH, C1orf21, RAMP1

Markers, PMID 33162821 (6):
TUBB2B TRIB3 ADAMTS1 UGCG MUC12 CXCL5

Markers, PMID 33162821 (6):
C12orf75, NACA, RPLP0, RPS21, SAA1, ZFAS1

Markers, PMID 33162821 (6):
PKHD1, TAP1, WARS1, IEIT3, GBP1, EPCIP

Cell type: Tumor cells, Kidney
Subtypes: Common nb tumor cells; Papillary renal cell carcinoma; Tumor cells1; Tumor cells2; Tumor cells3; Tumor cells4
Papers: Single-Cell Characterization of Malignant Phenotypes and Developmental Trajectories of Adrenal Neuroblastoma | Single-cell transcriptomes from Human kidneys reveal the cellular identity of renal tumors | Identification of a novel cancer stem cell subpopulation that promotes progression of Human fatal renal cell carcinoma by single-cell RNA-seq analysis
